# Ectorhinal area/Layer 6a

Organism: Mus musculus (genes given as human orthologs)
Source: Harmonizome dataset Allen Brain Atlas Adult Mouse Brain Tissue Gene Expression Profiles
Set type: tissue
Association: gene-tissue associations by differential expression of gene across tissues
Measurement: gene expression by in situ hybridization

High expression (681):
ERICH6, GPD2, RXFP1, BAIAP2L2, ROS1, AGBL1, FERD3L, MYCT1, PAWR, URI1, AGBL4, CTSG, BMP8A, NDEL1, MAPK8, FANCD2, RP9, ZBTB33, ZNF274, CDCA2, WASHC3, CASP7, KRT24, L3MBTL3, BNIP3L,
DDX19A, ZC3H14, SNRNP27, POLA2, POLR1H, NEIL3, STUB1, NOTUM, IL12B, ZNF648, IL1RAPL2, PHF1, DDHD2, PPP4R3B, TRIM38, CDK15, LUZP2, UBXN2B, CTRB2, UCHL5, CLDN17, GPBAR1, TRPM8, MYO9B, GNA12,
DNAH5, SLC10A7, STRC, GPR21, SYN1, EFR3A, POLR3H, FAM110D, DSN1, RPS27A, CHEK2, CAV2, NUDT14, SKAP2, EPHA5, DDX25, PTEN, DYNLL1, OSBPL10, HUS1B, PGAM5, TRPV6, IRX6, LLGL2, GTPBP1,
ZNF428, TBX4, MMADHC, PRPF39, CLCN3, AFDN, MALSU1, TAS1R1, CCDC122, ASRGL1, ACSM4, MCM7, TIMM21, ANGPT1, KNSTRN, NPPC, LYAR, TRIM23, GPRASP1, MDFIC, EHHADH, OXR1, LRWD1, BNIP1, MSTN,
ARL8B, INTS7, ARF1, CNEP1R1, CERCAM, GLIS1, C12orf57, RAB20, CEP170B, POLR3C, USP10, CD44, RALGAPA1, AKIRIN1, MRPL55, UIMC1, SLC17A5, TNNT3, DTX4, MINDY4, ATG4C, CLDN9, ADAM17, UBIAD1, CA5B,
PCK2, KLF5, ALDOA, CENPH, ECD, GORASP1, NKAP, VTI1A, LACTB, PCLAF, SLC41A2, TIMM8B, TMEM247, GRM2, SUGCT, TPPP2, AGER, DR1, GLB1L2, RBFA, SEC22A, ARFIP2, GAL3ST3, FBXL3, YBX3,
TRPC4AP, SLC10A3, DUSP26, LCLAT1, HAUS2, CDC25B, LHX2, SIRPA, NRAS, NCEH1, C2orf69, GRIK3, NIBAN1, ZNF560, BBIP1, SLC6A7, BCDIN3D, LRIT2, OSGIN2, VPS26A, RBM39, SPOUT1, TBCCD1, SAMD7, LIG4,
GRPR, KPNA3, CREB3L4, SLC30A4, NPM2, LNX2, ANKRA2, STOM, HNRNPUL2, C16orf96, NIFK, LRFN4, SERP2, FBRSL1, RGS12, UBE2Q1, CCDC39, CRLS1, DBT, LEMD3, LIMA1, CD40, DGLUCY, RGS3, PABPN1L,
CCNYL1, PRPF38A, PPP6C, MAPK7, KIF2A, ZNF281, BRD9, RBPJL, LYSMD4, SLC14A2, COBLL1, SH3GL2, RTF2, UNCX, NFYB, TEX26, SPTBN4, YIPF3, USP13, INSM2, AKT3, LACC1, IFI16, XKR7, APBB1IP,
TNPO3, OAZ3, TVP23B, RITA1, PTCRA, DUSP23, BIRC7, AFG3L2, DIS3L2, ARB2A, FKRP, EFHD2, DIMT1, PRADC1, YME1L1, NEIL2, DDX42, ENTREP2, RYK, RCVRN, ATG12, AHRR, SFXN3, AURKB, SSMEM1,
CAMK1, ZNF236, NAP1L3, NEURL1B, IFT22, ENOPH1, MAPK14, SPIB, ABCA6, HEBP2, SAA1, RAD52, UNC13B, MEN1, CEMIP, RUBCN, ENY2, SYNGR1, CLDN8, EIF4E, QRFPR, GPKOW, STARD7, CPLX3, CNRIP1,
WNT9A, MTMR7, SLC39A1, RXRB, RTF1, RPL7L1, PRSS22, DPY30, WARS2, LRRC8B, DNASE2B, RPH3AL, TMEM256, ADORA1, RCSD1, LCN12, TMEM68, NQO1, ANKRD22, IL13, API5, SLC27A5, KHDRBS3, KRT82, ALG3,
SCN2A, ATP6V1G2, LMBRD2, OR51I2, FHIP1B, MTX1, C1orf210, CLEC4F, DTWD1, DACT2, KIF27, OVOS2P, LRRC2, ELP6, A1CF, FAM124A, PIK3AP1, SNX5, GNG12, UFL1, ACSS3, HHIPL2, PXDN, FEZF2, FAM174A,
CDK5R2, DNAJC28, TRAPPC1, GAPDHS, ADAM7, CCDC169, ANKRD44, ATAD1, TRAPPC3L, RRAS, TMEM44, CD300LB, SLC30A7, PCNP, CCDC9, KLHL42, CPPED1, CDRT4, THSD7B, SOX30, CDC50A, GLOD4, ATP5MK, HARBI1, MSC,
ZNF366, UTS2R, MARK3, MAF1, SPRED2, ENDOV, ACVR1B, CNNM4, PURB, NCAPH2, TENT2, ASTL, CNNM3, DSC1, DYM, BCL9, PHF10, DCAF5, ZNF790, SDR42E1, SNX12, STXBP5L, LRRC32, TRPC5, MACROD2,
PLAUR, ESRP1, ADCY8, PLA2G15, COX20, ILF2, SLAMF6, NUCKS1, SLC1A2, ARID4B, PTH2R, DNM1L, MYADM, FDXR, CRK, MAP10, ASAP1, SLC19A3, WDSUB1, SCEL, SSH1, RAB10, TAF9, CCDC28A, PLIN2,
SBDS, TBL1X, MYL1, ZSWIM7, SPC24, CNPY4, CSRP3, MTA1, RAB11FIP3, CSNK1D, SMARCE1, ARTN, LINGO1, TBC1D7, CTPS2, CFAP52, TSPAN13, SLC34A3, ARFGAP3, AK9, MRPL40, OSBP, SOWAHB, WHR1, CTLA4,
SLITRK1, RNASEH1, ARHGAP26, TMEM117, EFL1, HORMAD2, NR3C1, RSPH6A, WRAP53, TRPS1, NAA20, CRACR2B, CDKL5, IL31RA, RIGI, LYPLA2, ZNF655, TIGD5, GMIP, DUSP29, SLC25A14, WDR33, XPOT, FIMP1, DCBLD2,
KLF6, GXYLT2, ATP2B1, SYP, CCDC169-SOHLH2, ACKR3, MPV17, BMAL2, USP53, SH3PXD2A, CCDC33, ROMO1, RNFT2, ACTR1B, CHEK1, DDX54, RBM15B, FBXW5, DNM1, CDIPT, SNX30, TAF5L, OCRL, PRKAA2, UBN1,
DNAH14, RALY, JCAD, ANKRD42, TBC1D24, TMEM178A, ZDHHC21, APH1A, RPL22, CRYL1, HSPB6, MINDY2, PTP4A2, KEL, SARS2, CABLES1, DDX10, RPSA, TMEM121B, RIBC2, HGF, HSH2D, LRRC56, ZNF282, YKT6,
RNF217, GPM6A, SLC35A4, NDFIP2, MYBPC1, IFT38, ZP1, WDR83, PJA2, SLC49A4, ATP1A1, CCN1, MLLT10, NCALD, SLC25A45, ST3GAL5, HOXD13, MAPK1, RPUSD1, ZC3HAV1, THNSL2, DOK5, FOXN2, IRGQ, PEX11A,
TMEM98, UTP14A, AMMECR1L, TRRAP, LYPD8, PGM2L1, ZC3H7B, JSRP1, SIRT7, PACS1, PODNL1, ASCC3, EIF2AK4, ABCE1, HP1BP3, TIMM17B, DLG1, CIMAP2, ROM1, GID8, DZIP3, ADNP2, HS6ST3, ZAR1, TCEAL5,
ZNF280B, CDK8, PODN, TAF6L, RSF1, DEF6, FADD, HIC1, CTNND2, WDR82, CFAP53, SPINK5, USH1C, C6orf141, ADGRA1, MGRN1, FKBP8, MYOG, SLC52A2, DHX37, TAFA2, KCTD14, SEMA3E, GDF5, MTERF2,
ADGRG2, OTOL1, VIPAS39, SLC9A2, FYB2, NYAP2, DCAF12, PRR3, NOL10, PTPRK, DKK3, ECI2, DDX51, DNTTIP2, ZNF277, FBF1, NPAS2, HOXC13, SLC9A4, PABPC1L, LHFPL1, ZC3H11A, EPHA4, SLC3A2, GTF3C4,
SPG7, POFUT4, MATR3, MARS2, ZNF319, ZMAT2, EXD2, APEX1, NME4, MYBPHL, SAMD4B, ELF2, FAM241B, FBXL18, PIBF1, EFHB, KIF20A, BACH2, RAB28, SLC4A10, GOSR1, FBXO41, TIMM44, SREBF2, NUP62,
ZNF146, PSMB3, QPCT, RPP25L, SH3GL3, INHBE, SRARP, PRKCZ, CDH26, LAMC2, TUB, BKGD, SMIM24, OGA, HMGCR, ZNF239, BCL2L11, JAGN1, SRM, FLAD1, ASGR1, ORC4, CCL5, PHF21B, CSPG5,
PSPH, EED, STC2, TMEM50A, SRPK2, EXOSC6, PHYHIPL, OR6F1, KIAA0232, DPP10, ING2, PRLHR, ABI1, TESMIN, SATB1, ARMCX3, C1QTNF4, FAT1, ARL11, GNPDA2, FAM81A, CXXC4, LOC101928220, RIMBP2, TFDP1,
CCDC148, A4GALT, GMPPB, JPH4, MISP, POU4F2

Low expression (710):
GSTCD, ARMC7, ACTL7B, TMEM186, MYCBPAP, DFFA, SCPEP1, STON2, ANGEL2, PRSS41, TREX1, REEP4, POLR2B, DNAJB4, SYCP2, UQCRC2, NFATC1, LRCOL1, DLEC1, ZNF205, RASSF9, BATF3, TSPAN7, FBXO5, RBBP6,
CCDC177, GP1BA, EBP, SLC35A3, SLC5A8, TRIM9, GNG7, PTTG1IP, ITIH5, FAM209B, PWP1, TRNT1, TASP1, IFT122, RASSF8, SAMHD1, TCF23, PIK3R4, LMOD2, AHSG, CYP1B1, TMCC3, DNAJC19, JAM2, SLC38A10,
VARS1, STOML2, SBNO2, RIC8B, MMEL1, DET1, LONP2, EMC6, OSTC, FFAR4, MOSMO, OAS1, KLHL32, RAB13, RNF216, MZT2A, CCDC127, LRRC49, LY6G6D, CD5L, FBXO8, POC1B, LDLR, LRMDA, ADAMTS10,
ERLIN1, RBP3, PLEKHA1, MYRF, EVI2B, PKNOX1, C1GALT1, KIAA0040, C20orf141, FZD1, GTF2I, SLC33A2, OVCA2, UFC1, TEX46, LAMP2, ZFAND2B, CAPN9, WDR46, SERP1, TCF7L1, LPO, SMARCD3, GLB1L, PEX6,
SLC2A1, FASTKD3, RPL19, CDKAL1, MARK4, NUP93, LGALS3, TMBIM1, CTNNAL1, VCL, UQCRC1, SCN10A, MORN3, ABCA2, AAMP, SMG9, OR8I2, ABHD4, NAT1, FAM221B, AVPI1, CD8B, RBM5, DECR1, DHRS7C,
UGT2A3, WDR55, GSTM4, CSF2RA, TEDDM1, RBBP5, WNT1, ROPN1L, SLC24A4, TKT, SEC24C, CENPF, OR52H1, IMPG2, S1PR2, ATP1A4, PATE2, ADAMDEC1, RTL3, FAM162A, FLT1, DNM2, SKIDA1, HADHA, FKBP9,
ZBTB5, MTOR, DNAI2, SFPQ, TTLL12, PADI2, ADAM28, ANO1, MS4A7, PCOLCE2, SALL4, BBC3, GPAT3, PPY, PPP4C, TMEM215, CRAMP1, ZNRF4, TNFSF14, TEX11, PDGFD, FBXO36, DHFR, PCBD1, UBE2V1,
CLEC10A, RAB21, NANP, SETD7, PKD2L2, CACNA1C, DYNLT2B, RPS26, KDM4B, MIP, INPP5A, CEP120, SURF4, TMEM231, FRRS1, OAS3, P2RX6, MUM1, SSUH2, TMEM143, CPSF1, ALDH1L1, AAR2, ADGRE1, PAPPA2,
ZFHX3, SERTAD4, GOLGB1, CITED1, FHIP2A, CLEC14A, TMCO1, WDR25, PLCE1, TTC16, BCAT2, DYNC1H1, LOC100129924, PDGFRB, SLC7A6, TOP3B, UBN2, IER3IP1, KIRREL2, MPND, RENBP, FIBP, HOOK3, OC90, SKP1,
MYOC, SCG2, ZPR1, ATRAID, CYP2C18, MAP6D1, ARHGAP36, SLC9A8, SLC27A4, PI4K2B, C8orf58, PCGF2, TRPM5, MEPCE, ADAMTS6, ARMH4, SLAMF7, METAP1D, ENTPD1, MAEL, FAH, STYXL1, RAD51D, FIG4, MSANTD3,
FPGS, APOF, L3MBTL4, EIF6, MEI4, LRRC20, SMIM3, GPR119, PBK, KCTD9, PPP2R1A, SLC1A7, TM4SF20, SUV39H2, NPC2, NAA80, MGP, EIF5, ZBP1, PLA1A, NANS, SLC6A4, CMPK1, RFX6, C3orf52,
KRT5, AXIN1, OR2AG1, UVSSA, TMEM53, SLC25A17, MARCHF3, RTL8C, ADAT1, ATP2C1, RHOC, UBE2J1, PDK4, DYNLT5, ZC3H11D, TNFSF13B, CD248, NTF4, ARMCX6, SERINC5, HDAC5, ACADS, SNAPC4, PAQR8, CLCA2,
ALS2CL, TAS1R3, GLO1, EIF4G1, CSDC2, CASKIN2, ASB11, MBD4, GOLPH3L, SLC30A10, RRAGA, PGLYRP2, CISD2, AMDHD2, CDK2AP1, KLK10, PARVA, GPX7, RTRAF, TSTD2, PRPSAP2, MXD3, GPR75, GSTZ1, PDC,
RBL2, HHAT, OASL, ZFAND5, AMY2B, DCSTAMP, ENKUR, NFATC2, ECSIT, MAGED2, HES3, SLC38A9, GABRG1, AP4M1, TRIM50, DSCC1, SBK3, SLC34A1, SLBP, LRSAM1, UBXN10, GPRC5B, SYNGR4, RPL14, TCERG1L,
HEPACAM2, BCL2L1, HDGF, TXNRD3, CPSF3, ZNF454, TIMP1, HTT, MIOX, SFR1, HDC, MROH7, PPP4R1, SLC36A4, ATP1B3, ZNF276, SRPRB, DDX5, RACK1, KYAT1, ZSWIM9, DERL3, ATOX1, PLD5, EXOC3L2,
MED28, ITM2A, ACY3, CLK1, RPS11, SARDH, SMS, TEX261, PCMTD1, TMX3, HSPB8, PLP2, RCBTB2, TIMM29, WBP4, CHGB, ZBTB7C, ACADSB, MARCHF8, TKTL1, IDUA, NR2C2AP, RAB3GAP2, MAPKBP1, PNRC1,
SGMS1, NCOA4, MUSK, ENPEP, MRPL20, METTL21A, CMPK2, VWF, EXOSC3, NECAP1, POFUT2, OR52L1, ITIH2, NOTCH3, NAALADL2, HDDC2, LMO7, TAPBP, BNC2, NPHS1, MXRA8, REPS1, BMP6, UBE2Z, FGF20,
NSUN2, NCSTN, ZFAND2A, SPTSSA, PTBP2, SEMA7A, CATSPER2, CTSB, C2, SPAG7, PHLDB2, AMTN, PELI2, CD302, COX19, ARHGDIB, TSN, TLE3, DPF3, ADRB2, DCLRE1B, BLCAP, CHPT1, CRAT, PELI3,
GZMH, CCL11, CALR3, DOCK8, BRMS1L, SIM1, SLC25A5, LINGO4, COPG2, WBP1, SOD3, GNAS, TVP23A, SLC10A5, GRM6, KLHL24, MFSD6L, PNP, RFX1, LRP2, HAUS1, SUFU, C5AR2, MYH13, STAMBPL1,
ZMYM1, PKN2, TSR2, CTSS, INCA1, RRH, SPAG1, IDH2, LAG3, NAV1, ARRDC5, IFT52, IFNA4, BRD10, SEPHS1, PABPC4, ERLIN2, CELA1, ZNF263, RUBCNL, TMEM248, ALDOC, ELOVL3, COA8, ACSL6,
PDGFRL, SNED1, MOK, SIRT5, CMKLR2, NEK5, PCBP3, CYP2E1, KLK3, PGLYRP1, CEP63, KIF12, RWDD3, USP39, MTM1, PNPLA6, RIT2, PLD2, SCRN2, SLC30A9, LRIG1, ADI1, CCDC85A, IL27RA, UTP6,
ADH1C, HLA-DQA1, TMEM219, ILF3, PRMT6, TJP1, GALNT15, LRRC36, NDUFAF7, H1-6, SPATA33, NIPA2, RIOK2, TTR, TCHP, MRPS5, IL7, PTGDR2, MRPS18C, CEP41, SLC39A2, RFK, TBXA2R, EBF3, CCDC34,
UPK3BL1, EGLN2, SLC39A12, CAAP1, BCAN, MIMS1, AXL, MOB3B, SIGLEC8, TNS2, CLEC4D, SNX20, UBR4, ZNF800, UBE2Q2, NKIRAS2, CACHD1, HADHB, POU4F1, SMTN, CAPN5, RAD9A, CTRL, COL1A1, VPS4B,
SLC15A5, ITGB1, PRDX5, IFT70B, TMF1, ANKRD23, MRPL1, ASPNAT, BPHL, TAS2R10, DHRS13, ALDH1A2, FCAMR, CHD7, NAPEPLD, DTD1, ANKDD1B, GIGYF2, NPFFR2, ADGRG1, SSBP4, TAF4B, CHAF1A, FZD8, NDRG2,
IMMP2L, DYNC2I1, BCS1L, WDR81, WDFY1, AQP7, SLC2A3, NPBWR1, COL8A2, SFT2D2, SMU1, CTSK, GFAP, COQ7, SCNM1, BOLL, H3C8, NDE1, RAD54B, ATAD5, CLPSL2, ANKMY2, ISYNA1, GLE1, TRAPPC5,
KCNIP1, CD79A, CFAP263, IL36B, TXNDC5, SAT1, TARS2, PSMG2, LENG1, PDIA6, SEPTIN4, ZSWIM5, PIP5K1B, NEK3, BTBD16, DNMT3B, AMACR, MRPL19, CLOCK, NT5C3A, PON3, SPP1, IFIT1B, ARHGAP22, PCSK6,
DNM3, TNPO1, ARL9, OR1L6, SULT1C3, MEGF11, IGHMBP2, TAF15, ANGPTL4, TCIRG1, PAQR6, ETNK1, MASP2, SSRP1, KCNQ1, IL22RA1, NOXRED1, SLFN12L, COL4A5, ATP1A2, LCN9, ECH1, ST7, EEF2, BICRA,
EFEMP2, NIT2, CCR6, ACCS, PHACTR3, MTSS1, OGFOD3, ENTPD2, AHCYL2, PIK3R3, MYLK, CBLIF, SLC6A15, ZSCAN10, MAB21L4, TMEM8B, IL6ST, TELO2, PRDM14, FABP5, GPX1, SCARB1, ASB14, SSR1, CD74,
FXYD4, MED27, ANKS6, FNDC7, ARHGEF1, SPCS2, ATP23, KBTBD3, LCA5L, LDB1
